Organism: Escherichia coli K-12
Source: Gene Ontology annotations
Aspect: molecular function
Evidence codes: IDA direct assay; IEA electronic annotation

Genes annotated directly (4):
- dcuD (putative transporter DcuD): enables, IEA
- dcuC: enables, IEA
- dcuA: enables, IDA PMID:7961398; IEA
- dcuB: enables, IDA PMID:8955408; IEA

Further genes annotated to more specific terms (3):
- ttdT (L-tartrate:succinate antiporter)
- dctA (C4 dicarboxylate/orotate:H(+) symporter)
- dauA

GO term: C4-dicarboxylate transmembrane transporter activity
Enables the transfer of C4-dicarboxylate from one side of a membrane to the other.
Identifier: GO:0015556
Parent terms: is a dicarboxylic acid transmembrane transporter activity
Child terms with annotated genes: fumarate transmembrane transporter activity (5); malate transmembrane transporter activity (1); succinate transmembrane transporter activity (6); L-aspartate transmembrane transporter activity (2); tartrate transmembrane transporter activity (1)
